N-acetyllactosaminide beta-1,3-N-acetylglucosaminyltransferase activity (GO:0008532)
Homo sapiens, miEAA, GO Annotations indirect mature

microRNAs (50):
hsa-miR-497-5p, hsa-miR-7856-5p, hsa-miR-6507-3p, hsa-miR-888-5p, hsa-miR-6758-5p, hsa-miR-5706, hsa-miR-15b-5p, hsa-miR-6128, hsa-miR-5588-3p, hsa-miR-6838-5p, hsa-miR-875-3p, hsa-miR-195-5p, hsa-miR-1-3p, hsa-miR-3658, hsa-miR-643, hsa-miR-1248, hsa-miR-4668-5p, hsa-miR-424-5p, hsa-miR-516b-5p, hsa-miR-103a-3p, hsa-miR-10a-3p, hsa-miR-5571-3p, hsa-miR-16-5p, hsa-miR-384, hsa-miR-6779-3p,
hsa-miR-6792-5p, hsa-miR-335-5p, hsa-miR-5583-3p, hsa-miR-124-3p, hsa-miR-7975, hsa-miR-3613-3p, hsa-let-7f-5p, hsa-miR-4782-5p, hsa-miR-129-2-3p, hsa-miR-95-5p, hsa-miR-4756-3p, hsa-miR-183-5p, hsa-miR-1299, hsa-miR-107, hsa-miR-568, hsa-miR-129-1-3p, hsa-miR-6832-3p, hsa-miR-6856-5p, hsa-miR-15a-5p, hsa-miR-3919, hsa-miR-4699-3p, hsa-miR-24-3p, hsa-miR-590-3p, hsa-miR-4687-5p, hsa-miR-2467-5p
